Relations of Homo sapiens GUCY1B1 in curated interaction databases, through Pathway Commons

GUCY1B1 interacts with ABCA2 (BioGRID) [PMID 33961781]; AGAP1 (HPRD) [PMID 15381706]; ANKMY2 (IntAct/BioGRID) [PMID 28514442, 33961781]; APP (BioGRID) [PMID 21832049]; BBS2 (IntAct/BioGRID) [PMID 28514442, 33961781]; CHRNA7 (BioGRID) [PMID 33961781]; DSCR9 (IntAct) [PMID 35914814]; GRIN3B (BioGRID) [PMID 33961781]; GUCY1A1 (IntAct/BioGRID) [PMID 23505436, 28514442, 31514202, 33961781]; GUCY1A2 (IntAct/BioGRID/HPRD) [PMID 11572861, 28514442, 33961781]; HNRNPCL2 (BioGRID) [PMID 33961781]; HSP90AA1 (BioGRID/HPRD) [PMID 12676772]; IMMP2L (IntAct/BioGRID) [PMID 31617661]; LIN7A (IntAct/BioGRID) [PMID 24366813]; MTFR2 (IntAct/BioGRID) [PMID 28514442, 33961781]; MUL1 (IntAct/BioGRID) [PMID 28514442]; MXRA7 (IntAct/BioGRID) [PMID 28514442, 33961781]; MYCBP2 (IntAct/BioGRID) [PMID 28514442, 33961781]; NOS3 (BioGRID) [PMID 12676772]; NOX5 (IntAct/BioGRID) [PMID 28514442, 33961781]; OR1M1 (BioGRID) [PMID 33961781]; OR2M7 (BioGRID) [PMID 33961781]; OR6T1 (BioGRID) [PMID 33961781]; QKI (BioGRID) [PMID 33961781]; SLC12A3 (BioGRID) [PMID 33961781].
GUCY1B1 interacts with STUB1 (BioGRID) [PMID 19478201]; TLR9 (BioGRID) [PMID 33961781]; TNIP2 (BioGRID) [PMID 27609421]; TRAF3 (BioGRID) [PMID 34745083]; UACA (IntAct/BioGRID) [PMID 28514442, 33961781]; USP28 (BioGRID) [PMID 33961781]; ZDHHC12 (BioGRID) [PMID 33961781].
GUCY1B1 is affected by heme (IntAct) [PMID 2466984, 14681455, 23505436].
GUCY1B1 is in a complex with GUCY1A1 (IntAct/CORUM) [PMID 1683630, 2466984, 14681455, 23505436]; GUCY1A2 (IntAct/CORUM) [PMID 1683630, 2466984, 14681455, 23505436].